Gene set: GOCC_RADIAL_SPOKE
Species: Mus musculus
Database: MSigDB 2026.2.Mm, GO cellular component
Description: radial spoke
Exact source: GO:0001534

Members (18):
- Cfap119 (cilia and flagella associated protein 119)
- Cfap206 (cilia and flagella associated protein 206)
- Cfap61 (cilia and flagella associated protein 61)
- Cfap91 (cilia and flagella associated protein 91)
- Cyb5d1 (cytochrome b5 domain containing 1)
- Dnajb13 (DnaJ heat shock protein family (Hsp40) member B13)
- Dydc1 (DPY30 domain containing 1)
- Dynll2 (dynein light chain LC8-type 2)
- Iqub (IQ motif and ubiquitin domain containing)
- Nme5 (NME/NM23 family member 5)
- Ropn1l (ropporin 1-like)
- Rsph1 (radial spoke head 1 homolog (Chlamydomonas))
- Rsph14 (radial spoke head homolog 14 (Chlamydomonas))
- Rsph3a (radial spoke 3A homolog (Chlamydomonas))
- Rsph3b (radial spoke 3B homolog (Chlamydomonas))
- Rsph4a (radial spoke head 4 homolog A (Chlamydomonas))
- Rsph6a (radial spoke head 6 homolog A (Chlamydomonas))
- Rsph9 (radial spoke head 9 homolog (Chlamydomonas))
